# protein-phosphatidylethanolamide deconjugating activity

Organism: Homo sapiens
Source: Gene Ontology annotations
Aspect: molecular function
Evidence codes: IBA biological aspect of ancestor; IDA direct assay; IEA electronic annotation

Catalysis of the reaction: [protein]-C-terminal L-amino acid-glycyl-phosphatidylethanolamide + H2O = [protein]-C-terminal L-amino acid-glycine + a 1,2-diacyl-sn-glycero-3-phosphoethanolamine. An example of this reaction is the removal of ATG8 from membranes to which it is covalently linked to a phosphatidylethanolamid via its terminal glycine residue.

Genes annotated directly (4):
- ATG4C (autophagy related 4C cysteine peptidase): enables, IEA; IBA
- ATG4A (autophagy related 4A cysteine peptidase): enables, IDA PMID:31315929; IEA; IBA
- ATG4B (autophagy related 4B cysteine peptidase): enables, IDA PMID:31315929; IEA; IBA
- ATG4D (autophagy related 4D cysteine peptidase): enables, IEA; IBA

Identifier: GO:0019786
Synonyms: Atg8-specific protease activity
Parent terms: is a hydrolase activity; is a catalytic activity, acting on a protein
